GO term: microfibril
Species: Homo sapiens
Database: Gene Ontology annotations
Description: Extracellular matrix components occurring independently or along with elastin. Thought to have force-bearing functions in tendon. In addition to fibrillins, microfibrils may contain microfibrillar-Associated Proteins (MFAPs): MFAP1, MFAP2 (also known as MAGP-1), MFAP3, MFAP4, and MFAP5 (also known as MAGP-2).
Identifier: GO:0001527
Synonyms: extended fibrils
Parent terms: is a supramolecular fiber; part of elastic fiber
Aspect: cellular component
Evidence codes: IBA biological aspect of ancestor; IDA direct assay; IEA electronic annotation; ISS sequence or structural similarity; TAS traceable author statement

Genes annotated directly (18):
- COL16A1 (collagen type XVI alpha 1 chain): located in, TAS PMID:16893474; TAS PMID:23962539; IEA
- COL6A1 (collagen type VI alpha 1 chain): located in, TAS PMID:16893474; IEA
- COL6A2 (collagen type VI alpha 2 chain): located in, TAS PMID:16893474; IEA
- COL6A3 (collagen type VI alpha 3 chain): located in, TAS PMID:16893474
- FBLN2 (fibulin 2): located in, TAS PMID:16893474
- FBN1 (fibrillin 1): located in, IDA (part of skin of body) PMID:10424889; IDA PMID:12429738; IDA PMID:1860873; IDA (part of fibroblast of dermis) PMID:22355679; 4 more
- FBN2 (fibrillin 2): located in, TAS PMID:20855508; IDA (part of zone of skin; part of aorta; part of elastic fiber; part of cornea) PMID:8120105; IEA
- HSPG2 (heparan sulfate proteoglycan 2): located in, TAS PMID:16893474; IEA
- LTBP1 (latent transforming growth factor beta binding protein 1): located in, IDA PMID:12429738; IEA
- LTBP4 (latent transforming growth factor beta binding protein 4): located in, ISS
- MFAP1 (microfibril associated protein 1): is active in, TAS PMID:23962539 | located in, IDA PMID:1374398
- MFAP2 (microfibril associated protein 2): is active in, TAS PMID:23962539; IBA | located in, IEA | part of, IDA PMID:24353434
- MFAP3 (microfibril associated protein 3): located in, TAS PMID:23962539
- MFAP4 (microfibril associated protein 4): is active in, TAS PMID:23962539 | located in, IDA (part of fibroblast of dermis) PMID:22355679
- MFAP5 (microfibril associated protein 5): is active in, IBA | located in, TAS PMID:23962539; ISS
- THSD4 (thrombospondin type 1 domain containing 4): located in, TAS PMID:23962539; IEA
- VCAN (versican): located in, TAS PMID:16893474
- VTN (vitronectin): located in, TAS PMID:16893474; IEA
